Recurrent viral infections
Homo sapiens, Human Phenotype Ontology gene annotations

Increased susceptibility to viral infections as manifested by recurrent episodes of viral infection.

Identifier: HP:0004429
Parent terms: is a Recurrent infections
Child terms with annotated genes: Recurrent enteroviral infections (5); Susceptibility to chickenpox (1); Severe recurrent varicella (2); Recurrent viral upper respiratory tract infections (4); Recurrent viral pneumonia (1)

Genes with this phenotype in their diseases (54):
- ADA (adenosine deaminase): severe combined immunodeficiency, autosomal recessive, T cell-negative, B cell-negative, NK cell-negative, due to adenosine deaminase deficiency (OMIM:102700)
- ARPC5 (actin related protein 2/3 complex subunit 5): immunodeficiency 113 with autoimmunity and autoinflammation (OMIM:620565, 1/2)
- BTD (biotinidase): Biotinidase deficiency (ORPHA:79241, occasional)
- CD8A (CD8 subunit alpha): susceptibility to respiratory infections associated with CD8alpha chain mutation (OMIM:608957)
- CIITA (class II major histocompatibility complex transactivator): MHC class II deficiency (OMIM:209920); Immunodeficiency by defective expression of MHC class II (ORPHA:572, frequent)
- CLPB (ClpB family mitochondrial disaggregase): Autosomal dominant severe congenital neutropenia (ORPHA:486, very frequent)
- CTPS1 (CTP synthase 1): combined immunodeficiency due to CTPS1 deficiency (OMIM:615897, 8/8)
- DCLRE1C (DNA cross-link repair 1C): T-B-NK+ severe combined immunodeficiency due to DCLRE1C deficiency (ORPHA:275, occasional); Omenn syndrome (OMIM:603554, 1/1)
- DEF6 (DEF6 guanine nucleotide exchange factor): immunodeficiency 87 and autoimmunity (OMIM:619573, 2/2)
- DNAJC21 (DnaJ heat shock protein family (Hsp40) member C21): Shwachman-Diamond syndrome (ORPHA:811, occasional)
- DOCK8 (dedicator of cytokinesis 8): combined immunodeficiency due to DOCK8 deficiency (OMIM:243700, 11/11); Combined immunodeficiency due to DOCK8 deficiency (ORPHA:217390, very frequent)
- EFL1 (elongation factor like GTPase 1): Shwachman-Diamond syndrome (ORPHA:811, occasional)
- ELANE (elastase, neutrophil expressed): Autosomal dominant severe congenital neutropenia (ORPHA:486, very frequent)
- EPG5 (ectopic P-granules 5 autophagy tethering factor): Vici syndrome (OMIM:242840)
- FLI1 (Fli-1 proto-oncogene, ETS transcription factor): bleeding disorder, platelet-type, 21 (OMIM:617443, very rare)
- FLT3LG (fms related receptor tyrosine kinase 3 ligand): immunodeficiency 125 (OMIM:620926, 3/3)
- FOXN1 (forkhead box N1): Nezelof syndrome (OMIM:242700, 1/1)
- GATA2 (GATA binding protein 2): monocytopenia with susceptibility to infections (OMIM:614172)
- GFI1 (growth factor independent 1 transcriptional repressor): Autosomal dominant severe congenital neutropenia (ORPHA:486, very frequent)
- IL2RA (interleukin 2 receptor subunit alpha): immunodeficiency due to CD25 deficiency (OMIM:606367, 1/1)
- IL7R (interleukin 7 receptor): T-B+NK+ severe combined immunodeficiency due to IL-7Ralpha deficiency (ORPHA:169154, frequent)
- IRF9 (interferon regulatory factor 9): immunodeficiency 65, susceptibility to viral infections (OMIM:618648)
- ITPR3 (inositol 1,4,5-trisphosphate receptor type 3): immunodeficiency 133 (OMIM:621254, 1/1)
- JAK1 (Janus kinase 1): autoinflammation, immune dysregulation, and eosinophilia (OMIM:618999)
- JAK3 (Janus kinase 3): T-B+NK- severe combined immunodeficiency due to JAK3 deficiency (ORPHA:35078, occasional)
- KNSTRN (kinetochore localized astrin (SPAG5) binding protein): Combined immunodeficiency with facio-oculo-skeletal anomalies (ORPHA:221139, frequent)
- MAGT1 (magnesium transporter 1): X-linked immunodeficiency with magnesium defect, Epstein-Barr virus infection and neoplasia (OMIM:300853)
- MALT1 (MALT1 paracaspase): combined immunodeficiency due to MALT1 deficiency (OMIM:615468, 1/1)
- MAP3K14 (mitogen-activated protein kinase kinase kinase 14): immunodeficiency 112 (OMIM:620449, 2/3)
- MCM4 (minichromosome maintenance complex component 4): primary immunodeficiency with natural-killer cell deficiency and adrenal insufficiency (OMIM:609981, 6/6)
- NFKB2 (nuclear factor kappa B subunit 2): Deficiency in anterior pituitary function-variable immunodeficiency syndrome (ORPHA:293978, very frequent)
- NHEJ1 (non-homologous end joining factor 1): Cernunnos-XLF deficiency (ORPHA:169079, occasional)
- PGM3 (phosphoglucomutase 3): PGM3-CDG (ORPHA:443811, frequent)
- PIK3CD (phosphatidylinositol-4,5-bisphosphate 3-kinase catalytic subunit delta): Combined immunodeficiency with facio-oculo-skeletal anomalies (ORPHA:221139, frequent)
- PNP (purine nucleoside phosphorylase): purine nucleoside phosphorylase deficiency (OMIM:613179)
- POLD3 (DNA polymerase delta 3, accessory subunit): immunodeficiency 122 (OMIM:620869, 1/1)
- POMP (proteasome maturation protein): proteasome-associated autoinflammatory syndrome 2 (OMIM:618048, 2/2)
- RAG1 (recombination activating 1): Omenn syndrome (OMIM:603554, 1/1); T-B-NK+  severe combined immunodeficiency due to complete RAG1/2 deficiency (ORPHA:331206, frequent)
- RAG2 (recombination activating 2): Omenn syndrome (OMIM:603554, 1/1); T-B-NK+  severe combined immunodeficiency due to complete RAG1/2 deficiency (ORPHA:331206, frequent)
- RALGAPA1 (Ral GTPase activating protein catalytic subunit alpha 1): neurodevelopmental disorder with hypotonia, neonatal respiratory insufficiency, and thermodysregulation (OMIM:618797, 4/4)
- RFX5 (regulatory factor X5): Immunodeficiency by defective expression of MHC class II (ORPHA:572, frequent)
- RFXANK (regulatory factor X associated ankyrin containing protein): Immunodeficiency by defective expression of MHC class II (ORPHA:572, frequent)
- RFXAP (regulatory factor X associated protein): Immunodeficiency by defective expression of MHC class II (ORPHA:572, frequent)
- RNF168 (ring finger protein 168): RIDDLE syndrome (ORPHA:420741, occasional)
- RNF31 (ring finger protein 31): immunodeficiency 115 with autoinflammation (OMIM:620632, 1/1)
- SBDS (SBDS ribosome maturation factor): Shwachman-Diamond syndrome (ORPHA:811, occasional)
- SP110 (SP110 nuclear body protein): Hepatic veno-occlusive disease-immunodeficiency syndrome (ORPHA:79124, frequent)
- SRP19 (signal recognition particle 19): Autosomal dominant severe congenital neutropenia (ORPHA:486, very frequent)
- STAT1 (signal transducer and activator of transcription 1): immunodeficiency 31B (OMIM:613796); Mendelian susceptibility to mycobacterial diseases due to partial STAT1 deficiency (OMIM:614892, 1/2)
- STAT6 (signal transducer and activator of transcription 6): hyper-IgE syndrome 6, autosomal dominant, with recurrent infections (OMIM:620532, 2/16)
- STK4 (serine/threonine kinase 4): combined immunodeficiency due to STK4 deficiency (OMIM:614868, 3/3)
- TCIRG1 (T cell immune regulator 1, ATPase H+ transporting V0 subunit a3): Autosomal dominant severe congenital neutropenia (ORPHA:486, very frequent)
- TYK2 (tyrosine kinase 2): immunodeficiency 35 (OMIM:611521)
- ZAP70 (zeta chain of T cell receptor associated protein kinase 70): Combined immunodeficiency due to ZAP70 deficiency (ORPHA:911, very frequent)

Genes in whose patients this phenotype was looked for and not seen (3):
- IKZF1 (IKAROS family zinc finger 1): pancytopenia due to IKZF1 mutations (OMIM:616873, 0/11)
- TAP2 (transporter 2, ATP binding cassette subfamily B member): MHC CLASS I DEFICIENCY 2 (OMIM:620813, 0/1)
- ISG15 (ISG15 ubiquitin like modifier): Mendelian susceptibility to mycobacterial diseases due to complete ISG15 deficiency (OMIM:616126, 0/3)

Further genes annotated to more specific terms (7):
IGHM, ARHGEF1, IL2RG, IFIH1, BTK, FCGR3A, RMRP
